Set: Metapathway UDP-glucuronosyltransferases WP1431
Species: Caenorhabditis elegans
Database: WormEnrichr library WikiPathways 2018
Set type: genes taking part in a curated pathway

Genes (66):
- ugt-28 (glucuronosyltransferase)
- ugt-21 (UDP-glucuronosyltransferase)
- ugt-19 (glucuronosyltransferase)
- ugt-60 (Putative UDP-glucuronosyltransferase ugt-60)
- ugt-15 (UDP-glucuronosyltransferase)
- ugt-34 (glucuronosyltransferase)
- ugt-29 (glucuronosyltransferase)
- ugt-47 (Putative UDP-glucuronosyltransferase ugt-47)
- ugtp-1 (UDP-galactose translocator 1)
- ugt-44 (glucuronosyltransferase)
- ugt-37 (glucuronosyltransferase)
- ugt-25 (UDP-glucuronosyltransferase)
- ugt-42 (glucuronosyltransferase)
- ugt-51 (glucuronosyltransferase)
- ugt-12 (glucuronosyltransferase)
- ugt-64 (glucuronosyltransferase)
- ugt-30 (UDP-glucuronosyltransferase)
- ugt-56 (Putative UDP-glucuronosyltransferase ugt-56)
- ugt-7 (glucuronosyltransferase)
- ugt-41 (glucuronosyltransferase)
- ugt-16 (UDP-glucuronosyltransferase)
- ugt-50 (Putative UDP-glucuronosyltransferase ugt-50;UDP-glucuronosyltransferase;glucuronosyltransferase)
- ugt-20 (glucuronosyltransferase)
- ugt-4 (UDP-glucuronosyltransferase)
- ugt-11 (glucuronosyltransferase)
- ugt-55 (Putative UDP-glucuronosyltransferase ugt-55)
- ugt-58 (Putative UDP-glucuronosyltransferase ugt-58)
- ugt-24 (UDP-glucuronosyltransferase)
- ugt-18 (UDP-glucuronosyltransferase)
- ugt-59 (glucuronosyltransferase)
- ugt-62 (UDP-glucuronosyltransferase)
- ugt-57 (glucuronosyltransferase)
- ugt-22 (UDP-glucuronosyltransferase)
- ugt-23 (UDP-glucuronosyltransferase)
- ugt-33 (glucuronosyltransferase)
- ugt-43 (glucuronosyltransferase)
- ugt-8 (glucuronosyltransferase)
- ugt-36 (glucuronosyltransferase)
- ugt-5 (Glucuronosyltransferase;UDP-glucuronosyltransferase)
- ugt-26 (UDP-glucuronosyltransferase)
- ugt-35 (glucuronosyltransferase)
- ugt-52 (glucuronosyltransferase)
- ugt-40 (glucuronosyltransferase)
- ugt-53 (glucuronosyltransferase)
- ugt-31 (glucuronosyltransferase)
- ugt-48 (Putative UDP-glucuronosyltransferase ugt-48)
- ugt-9 (glucuronosyltransferase)
- ugt-3 (glucuronosyltransferase)
- ugt-6 (UDP-glucuronosyltransferase)
- ugt-65 (NADH dehydrogenase subunit 1;UDP-glucuronosyltransferase)
- ugt-1 (glucuronosyltransferase)
- ugt-14 (glucuronosyltransferase)
- ugt-10 (glucuronosyltransferase)
- ugt-38 (glucuronosyltransferase)
- ugt-63 (glucuronosyltransferase)
- ugt-32 (glucuronosyltransferase)
- ugt-46 (Putative UDP-glucuronosyltransferase ugt-46;glucuronosyltransferase)
- ugt-17 (glucuronosyltransferase)
- ugt-27 (UDP-glucuronosyltransferase)
- ugt-2 (glucuronosyltransferase)
- ugt-61 (UDP-glucuronosyltransferase)
- ugt-13 (glucuronosyltransferase)
- ugt-45 (glucuronosyltransferase)
- ugt-54 (glucuronosyltransferase)
- ugt-49 (UDP-glucuronosyltransferase)
- ugt-39 (glucuronosyltransferase)
